Disease: epidermolysis bullosa simplex 5A Ogna type
Species: Rattus norvegicus
Database: Rat Genome Database disease ontology annotations
Description: An epidermolysis bullosa simplex characterized by skin blisters originating in the deepest areas of the basal cell cytoplasm just above the hemidesmosomes, skin bruising and that has material basis in heterozygous mutation in the PLEC1 gene on chromosome 8q24.
Identifier: DOID:0060736
Synonyms: EBS5A; EBS-O; EBSOG; Ebs-Og; epidermolysis bullosa simplex 1; epidermolysis bullosa simplex Ogna type
Parent terms: is a autosomal dominant disease; is a epidermolysis bullosa simplex
Evidence codes: ISO sequence orthology; ISS sequence or structural similarity

Genes annotated directly (1):
- Plec (plectin): ISO from CTD; ISO from OMIM; ISO from ClinVar PMID:10652002; 1 more
